GO term: L-isoleucine transmembrane transporter activity
Species: Macaca mulatta
Database: Gene Ontology annotations
Description: Enables the transfer of L-isoleucine from one side of a membrane to the other. L-isoleucine is (2R*,3R*)-2-amino-3-methylpentanoic acid.
Identifier: GO:0015188
Parent terms: is a neutral L-amino acid transmembrane transporter activity; is a L-amino acid transmembrane transporter activity; is a branched-chain amino acid transmembrane transporter activity
Aspect: molecular function
Evidence codes: IEA electronic annotation

Genes annotated directly (2):
- SLC43A1 (solute carrier family 43 member 1): enables, IEA
- SLC43A2 (solute carrier family 43 member 2): enables, IEA
